Set: PMC5210567 F4
Species: Homo sapiens
Database: Enrichr library PFOCR Pathways 2023
Study: PMC5210567
Set type: genes read from a pathway figure of a published paper
Resource: https://pfocr.wikipathways.org/

Genes (16):
- HRG (histidine rich glycoprotein)
- CASP9 (caspase 9)
- AXL (AXL receptor tyrosine kinase)
- KRAS (KRas proto-oncogene, GTPase)
- BRAF (B-Raf proto-oncogene, serine/threonine kinase)
- PTEN (phosphatase and tensin homolog)
- BAX (BCL2 associated X, apoptosis regulator)
- FHIT (fragile histidine triad diadenosine triphosphatase)
- GAS6 (growth arrest specific 6)
- EGFR (epidermal growth factor receptor)
- NF1 (neurofibromin 1)
- RARA (retinoic acid receptor alpha)
- STAT3 (signal transducer and activator of transcription 3)
- DAO (D-amino acid oxidase)
- BAD (BCL2 associated agonist of cell death)
- ERBB2 (erb-b2 receptor tyrosine kinase 2)
